Highly expressed in Fibroblast dermal neonatal
Rattus norvegicus, miEAA, Cellular miRNAome Highly expressed mature

microRNAs (7):
- rno-miR-143-3p
- rno-miR-21-5p
- rno-let-7c-5p
- rno-miR-27a-3p
- rno-let-7i-5p
- rno-let-7f-5p
- rno-miR-100-5p
